Organism: Caenorhabditis elegans
Source: Gene Ontology annotations
Aspect: molecular function
Evidence codes: ISS sequence or structural similarity

Genes annotated directly (1):
- sec-61.G (Protein transport protein Sec61 subunit gamma): enables, ISS PMID:8707849

GO term: protein-transporting ATPase activity
Primary active carrier-mediated transport of a protein across a membrane, driven by the hydrolysis of the diphosphate bond of inorganic pyrophosphate, ATP, or another nucleoside triphosphate. The transport protein may or may not be transiently phosphorylated, but the substrate is not phosphorylated.
Identifier: GO:0015450
Synonyms: protein translocase activity
Parent terms: is a transmembrane protein transporter activity; is a ATPase-coupled transmembrane transporter activity
